E lineage cell
Caenorhabditis elegans, WormBase anatomy annotations

A cell that is the E blast cell or is a lineal descendant of E.

Identifier: WBbt:0005208
Parent terms: is a Cell
Child terms with annotated genes: E (35); Eplpp (9); Ealaa (10); Earaa (9); Epl (39); Eala (42); Eara (45); Eprpp (7); Epra (50); Ear (36); Eal (38); Eplp (49); Eprp (52); Ealp (44); Epr (40); Ep (43); Earp (45); Epla (46); Ea (40)

Genes expressed here (9):
- acdh-1 (Short/branched chain specific acyl-CoA dehydrogenase, mitochondrial): WBPaper00051524
- elt-7 (Transcription factor elt-7): WBPaper00040108
- end-1 (GATA-type domain-containing protein): WBPaper00024981
- end-3 (GATA-type domain-containing protein): WBPaper00024981
- kynu-1 (Kynureninase): WBPaper00056854
- nhr-57 (Nuclear hormone receptor family member nhr-57): WBPaper00040108
- pax-3 (Paired box protein 3 homolog): WBPaper00040108
- ref-1 (Regulator of fusion ref-1): partial, WBPaper00040108
- sem-2 (Transcription factor sem-2): WBPaper00038130

Further genes annotated to more specific terms (105):
sea-1 egl-27 unc-130 wrm-1 pha-4 sdz-28 unc-32 ges-1 mml-1 hcp-3 F22B7.9 hnd-1 tlp-1 plp-1 B0310.2 ftt-2 nhr-69 wee-1.1 sdz-26 nhr-49 mrg-1 attf-2 myrf-2 die-1 nhr-2
lgmn-1 tbx-11 nob-1 R144.3 pal-1 his-72 sdz-23 med-1 mrck-1 hsp-3 dhhc-10 lit-1 smp-1 sdz-36 F16B12.6 odd-1 hlh-28 F53H8.3 ceh-13 fkh-4 lin-12 eef-1A.1 dve-1 C25D7.10 sun-1
pgp-2 sdz-31 inx-3 sup-37 mes-1 mep-1 ceh-41 tbx-9 elt-6 apx-1 rsks-1 gld-1 nhr-68 dpy-31 hmg-1.2 sdz-38 ceh-21 hlh-29 lin-13 sdc-2 hmg-11 skn-1 unc-40 rbm-26 mel-28
sdz-4 B0228.7 F38C2.7 cdc-5L gid-2 srh-2 lir-2 skr-8 nhr-79 elt-2 tps-2 nit-1 zip-9 sdz-1 tbx-8 lsy-27 swsn-7 pbrm-1 hlh-2 lin-1 sdz-33 med-2 sma-9 mes-3 scc-1
ZK185.1 gsr-1 T22C8.3 saeg-2 lin-26
